GO term: negative regulation of mitotic cytokinesis
Species: Candida parapsilosis CDC317
Database: Gene Ontology annotations
Description: Any process that stops, prevents or reduces the frequency, rate or extent of mitotic cytokinesis.
Identifier: GO:1902413
Synonyms: down regulation of cytokinesis after mitosis; down regulation of mitotic cytokinesis; down-regulation of cytokinesis after mitosis; down-regulation of mitotic cytokinesis; downregulation of cytokinesis after mitosis; downregulation of mitotic cytokinesis
Parent terms: is a negative regulation of cytokinesis; is a regulation of mitotic cytokinesis
Regulates: negatively regulates mitotic cytokinesis
Child terms with annotated genes: negative regulation of mitotic cytokinetic process (2)
Aspect: biological process
Evidence codes: IEA electronic annotation

Genes annotated directly (1):
- MKC1 (mitogen-activated serine/threonine-protein kinase): acts upstream of or within, IEA

Further genes annotated to more specific terms (2):
- CST20 (mitogen-activated protein kinase kinase kinase kinase)
- CDC28 (cyclin-dependent serine/threonine-protein kinase)
